Kinase: MAP3K7 (mitogen-activated protein kinase kinase kinase 7)
Species: Homo sapiens
Database: KEA3, HIPPIE library
Content: binding partners from HIPPIE

Interacting proteins (202):
ACTG1, AKTIP, ARRB2, ATF2, ATM, BBS10, BCL10, BMP4, BMPR1B, BMPR2, BST2, CAD, CAMK2A, CARD11, CARD8, CCDC102B, CCDC6, CDC37, CHUK, CLTC, CNTN2, COPS5, CRBN, CRK, CRKL,
CYLD, DAAM1, DARS1, DAZAP2, DDX5, DNAJA1, DR1, DYNC2I2, ECSIT, EDARADD, EGLN3, EIF2AK2, ELP1, EMILIN1, ENO1, EPRS1, ESR2, EZH2, EZR, FBXL17, FBXW5, FKBP5, FLNA, FLNB, FOS,
FYB1, GNGT1, HCFC1, HGS, HIF1AN, HIPK2, HIRA, HSP90AA1, HSP90AB1, HSPA5, HSPA8, HSPA9, HSPB1, HSPBP1, IARS1, IFIT5, IKBKB, IKBKG, IL17RA, IL17RC, IL17RD, IL1A, IL1R1, IRAK1, ITCH,
KAT2A, KERA, MAGED1, MALT1, MAP2K4, MAP2K6, MAP2K7, MAP3K1, MAP3K14, MAP3K3, MAP3K5, MAP3K7, MAPK13, MAPK14, MAPK6, MAPK8, MAPK8IP1, MAPK9, MAVS, MCM2, MED4, MIB2, MUL1, MYC, MYD88,
NAIP, NDFIP1, NDUFS6, NEK4, NFKB1, NFKBIA, NLK, NOD2, NRIP1, NUDCD1, NUDT21, PCDH20, PDPK1, PEBP1, PELI3, PICALM, PINK1, POLE4, PPM1B, PPM1L, PPP2CA, PPP2R1A, PPP5C, PPP6C, PRKAA1,
PRKAB1, PRKCQ, PRMT2, PSMC3, RBCK1, RBM7, RBX1, RELA, RIPK1, RIPK2, RNF19A, RNF31, RNF4, ROR2, RPS3, RUVBL2, SASH1, SCRN1, SGF29, SIK1, SIK3, SIVA1, SKIL, SLC9A1, SMAD3,
SMAD6, SMAD7, SOCS3, STAT3, STRADB, STUB1, SYK, SYNC, TAB1, TAB2, TAB3, TADA3, TAOK1, TAOK2, TBL1Y, TGFBR1, TGFBR2, TH, THBS3, TIRAP, TLR2, TLR3, TNF, TNFRSF11A, TNFRSF1A,
TNIK, TOMM20, TRAF2, TRAF3, TRAF3IP2, TRAF4, TRAF5, TRAF6, TRAIP, TRIM5, TRIM8, TUBA3C, TUBB2B, TUBB4A, UBASH3A, UBD, UBE2M, USP18, USP2, USP4, VRK2, XIAP, XPO1, YAP1, YEATS2,
ZNF593, ZNF746
